# GOBP_MESENCHYMAL_CELL_APOPTOTIC_PROCESS

Organism: Mus musculus
Source: MSigDB 2026.2.Mm, GO biological process

mesenchymal cell apoptotic process

Members (17):
- Tbx1 (T-box 1)
- Dspp (dentin sialophosphoprotein)
- Msx2 (msh homeobox 2)
- Ednra (endothelin receptor type A)
- Gdf5 (growth differentiation factor 5)
- Hif1a (hypoxia inducible factor 1, alpha subunit)
- Hoxa13 (homeobox A13)
- Shh (sonic hedgehog signaling molecule)
- Wt1 (WT1 transcription factor)
- Sox9 (SRY (sex determining region Y)-box 9)
- Hnf1b (HNF1 homeobox B)
- Syne1 (spectrin repeat containing, nuclear envelope 1)
- Bmp7 (bone morphogenetic protein 7)
- Pou3f4 (POU domain, class 3, transcription factor 4)
- Etv6 (ets variant 6)
- Pdcd10 (programmed cell death 10)
- Msx1 (msh homeobox 1)

Exact source: GO:0097152
